Pointed Chin
Homo sapiens, Harmonizome dataset DisGeNET Gene-Phenotype Associations

A marked tapering of the lower face to the chin. (Human Phenotype Ontology, HP_0000307)

Link: https://www.disgenet.org/browser/0/1/0/C1844505
Set type: phenotype
Association: gene-phenotype associations curated from genetic association studies
Measurement: genetic association by data aggregation from genome-wide association and other genetic association studies

Genes (71):
- POLR3A (RNA polymerase III subunit A)
- TBL2 (transducin beta like 2)
- AP4E1 (adaptor related protein complex 4 subunit epsilon 1)
- MYH3 (myosin heavy chain 3)
- LIMK1 (LIM domain kinase 1)
- ACTB (actin beta)
- ABL1 (ABL proto-oncogene 1, non-receptor tyrosine kinase)
- CLCN4 (Cl-/H+ antiporter 4)
- GABRD (gamma-aminobutyric acid type A receptor subunit delta)
- CCDC8 (coiled-coil domain containing 8 subunit of 3M complex)
- CHRNG (cholinergic receptor nicotinic gamma subunit)
- ACTG1 (actin gamma 1)
- ATP6V1E1 (ATPase H+ transporting V1 subunit E1)
- NOTCH2 (notch receptor 2)
- TMEM94 (transmembrane protein 94)
- MAP3K7 (mitogen-activated protein kinase kinase kinase 7)
- OTX2 (orthodenticle homeobox 2)
- PDGFRB (platelet derived growth factor receptor beta)
- TBC1D7 (TBC1 domain family member 7)
- CNTNAP2 (contactin associated protein 2)
- CAMTA1 (calmodulin binding transcription activator 1)
- PORCN (porcupine O-acyltransferase)
- RFC2 (replication factor C subunit 2)
- CRKL (CRK like proto-oncogene, adaptor protein)
- POC1A (POC1 centriolar protein A)
- FGF3 (fibroblast growth factor 3)
- CHAMP1 (chromosome alignment maintaining phosphoprotein 1)
- PRDM16 (PR/SET domain 16)
- YY1 (YY1 transcription factor)
- CUL7 (cullin 7)
- FLNA (filamin A)
- SYNGAP1 (synaptic Ras GTPase activating protein 1)
- SETBP1 (SET binding protein 1)
- SHANK3 (SH3 and multiple ankyrin repeat domains 3)
- CHD8 (chromodomain helicase DNA binding protein 8)
- ZEB2 (zinc finger E-box binding homeobox 2)
- ANKRD11 (ankyrin repeat domain 11)
- ZNF148 (zinc finger protein 148)
- NRXN1 (neurexin 1)
- SETD2 (SET domain containing 2, histone lysine methyltransferase)
- KCNAB2 (potassium voltage-gated channel subfamily A regulatory beta subunit 2)
- DOCK3 (dedicator of cytokinesis 3)
- ELN (elastin)
- MTOR (mechanistic target of rapamycin kinase)
- GTF2IRD1 (GTF2I repeat domain containing 1)
- CLIP2 (CAP-Gly domain containing linker protein 2)
- TAF1 (TATA-box binding protein associated factor 1)
- POGZ (pogo transposable element derived with ZNF domain)
- GTF2I (general transcription factor IIi)
- KLC4 (kinesin light chain 4)
- MAN1B1 (mannosidase alpha class 1B member 1)
- NSD1 (nuclear receptor binding SET domain protein 1)
- HRAS (HRas proto-oncogene, GTPase)
- ABCC8 (ATP binding cassette subfamily C member 8)
- CDH11 (cadherin 11)
- SKI (SKI proto-oncogene)
- PLK4 (polo like kinase 4)
- BCR (BCR activator of RhoGEF and GTPase)
- KIF11 (kinesin family member 11)
- TUBGCP4 (tubulin gamma complex component 4)
- MEIS2 (Meis homeobox 2)
- HUWE1 (HECT, UBA and WWE domain containing E3 ubiquitin protein ligase 1)
- KIFBP (kinesin family binding protein)
- BAZ1B (bromodomain adjacent to zinc finger domain 1B)
- DNM1L (dynamin 1L)
- MAPK1 (mitogen-activated protein kinase 1)
- CHD1 (chromodomain helicase DNA binding protein 1)
- RERE (arginine-glutamic acid dipeptide repeats)
- OBSL1 (obscurin like cytoskeletal adaptor 1)
- NFIX (nuclear factor I X)
- TUBGCP6 (tubulin gamma complex component 6)
